# phagocytic cup

Organism: Xenopus laevis
Source: Gene Ontology annotations
Aspect: cellular component
Evidence codes: IEA electronic annotation

An invagination of the cell membrane formed by an actin dependent process during phagocytosis. Following internalization it is converted into a phagosome.

Genes annotated directly (3):
- dnm2.L (dynamin 2 L homeolog): located in, IEA
- dnm2.S (dynamin 2 S homeolog): located in, IEA
- dnm1.S (dynamin 1 S homeolog): located in, IEA

Identifier: GO:0001891
Parent terms: is a cellular anatomical structure; part of plasma membrane
